regulation of DNA-templated DNA replication
Bos taurus, Gene Ontology annotations

Any process that modulates the rate, frequency, or extent of DNA-templated DNA replication, the process in which new strands of DNA are synthesized.

Identifier: GO:0090329
Synonyms: regulation of DNA-dependent DNA replication
Parent terms: is a regulation of DNA replication
Regulates: regulates DNA-templated DNA replication
Child terms with annotated genes: regulation of DNA-templated DNA replication initiation (4); regulation of DNA endoreduplication (3); regulation of nuclear cell cycle DNA replication (5); regulation of mitochondrial DNA replication (3); negative regulation of DNA-templated DNA replication (6); positive regulation of DNA-templated DNA replication (8)
Aspect: biological process
Evidence codes: IEA electronic annotation

Genes annotated directly (1):
- CDT1 (chromatin licensing and DNA replication factor 1): involved in, IEA

Further genes annotated to more specific terms (18):
- ENDOG (endonuclease G)
- E2F8 (E2F transcription factor 8)
- DBF4B (DBF4 zinc finger B)
- DYNLL1 (dynein light chain LC8-type 1)
- SSBP1 (single stranded DNA binding protein 1)
- LIG3 (DNA ligase 3)
- FBXO5 (F-box protein 5)
- TIPIN (TIMELESS interacting protein)
- NUGGC (nuclear GTPase, germinal center associated)
- DACH1 (dachshund family transcription factor 1)
- ATRX (ATRX chromatin remodeler)
- TIMELESS (timeless circadian regulator)
- E2F7 (E2F transcription factor 7)
- MCIDAS (multiciliate differentiation and DNA synthesis associated cell cycle protein)
- DBF4 (DBF4 zinc finger)
- TICRR (TOPBP1 interacting checkpoint and replication regulator)
- AGER (advanced glycosylation end-product specific receptor)
- GMNC (geminin coiled-coil domain containing)
